glutaryl-CoA dehydrogenase activity
Macaca mulatta, Gene Ontology annotations

Catalysis of the reaction: glutaryl-CoA + 2 H+ + oxidized [electron-transfer flavoprotein] = (2E)-butenoyl-CoA + CO2 + reduced [electron-transfer flavoprotein].

Identifier: GO:0004361
Parent terms: is a acyl-CoA dehydrogenase activity
Aspect: molecular function
Evidence codes: IBA biological aspect of ancestor; IEA electronic annotation

Genes annotated directly (1):
- GCDH (glutaryl-CoA dehydrogenase): enables, IBA; IEA
